# HOXD8 (homeobox D8)

Organism: Homo sapiens
Source: ChEA3 tissue library, breast
Content: genes co-expressed with the factor in samples of this tissue

Co-expressed genes (300):
MAP6, TTC29, ECSCR, RARRES2, RP11-540B6.2, STX18, RP3-380C13.2, RP11-413E6.2, HOXD3, CTC-457E21.7, RP3-378P9.1, OR52B3P, COPS5P1, RP11-48B3.2, MTCO1P49, NENFP1, ZNF123P, RP11-572H4.1, RP11-63E5.1, CLDND2, MTND2P7, CTD-2057J6.1, AC073143.1, ASS1P11, RP11-577N1.2,
RP11-678D18.1, RPS6P12, OR2F2, RP11-80I15.1, TCEAL7, FAM90A25P, RP11-12D5.2, RP11-434J24.2, RP11-14C10.2, TRPC5, PHB1P17, AC006133.7, AF241726.2, JKAMPP1, OR4K1, CICP8, RP11-655M14.14, SERPINF1, LLNLR-271C9.1, AC139712.2, FAM90A8, GAL3ST3, IGHVII-65-1, CTD-2355J17.2, CH25H,
OR4A11P, RP11-79L9.2, HNRNPABP1, RP11-170N16.1, RP11-123C5.5, SYNE1, RP11-83M16.1, WFDC1, RP11-622C24.1, SIGLECL1, ARL13A, PLCE1P1, SOD1P2, RPL35AP, AVPR1B, DNAJB5, RP11-366M4.17, RP11-598O8.1, RP11-19P22.7, RP11-114M5.3, RP11-748L13.2, POU3F4, TEX38, ALPG, ACTRT2,
VSIG8, TCP10L2, IGKV2D-19, AZGP1P2, OR55B1P, EIF4A2P5, RSL24D1P5, CTC-360J11.4, RP3-378P9.2, RP11-107P7.1, RHOXF2B, NPHS2, PRSS54, KCNJ13, EPO, RP11-501C14.7, RP11-435I3.1, U82671.8, NPRL2, RP11-456J20.2, RP11-640I15.2, SMTNL2, ITK, FAM47DP, FABP4,
DCLRE1CP1, TRAV17, SLC39A2, RPL23AP34, ARIH2, SETP6, GAS2L1P2, PYHIN5P, ST13P12, PRDX3P1, OR5W2, CDC42P4, EBF3, TEK, TCP10L, SLC22A24, RP11-11M20.2, SETP20, RP11-435F13.2, ZNF80, ST13P10, AC096579.13, RP11-66C24.1, AC127383.1, OLIG2,
COX7A1, RP4-663N10.2, PCOLCE, LDB2, TATDN2, RP11-476I15.6, RPS8P3, LDLRAD1, IGHVII-49-1, AC008427.2, PARP12, TCEA1P1, MRPL2P1, KRTAP5-6, C16orf46, ZNF575, FOXD4L3, RP11-308D16.1, TBX15, RPL12P8, OLFML1, TEX13C, OPN1MW, SLC5A9, PDGFRB,
NPIPA5, FHL1, DPRXP4, PSMA2P1, RP11-1O7.1, FBXL5, AC005229.7, RPL35AP3, CFAP73, RPL7P46, CTC-303L1.1, RP11-823P9.3, CNRIP1, CH507-236L23.4, OR5G5P, OR56A5, EBF1, FCN3, RP11-218D6.3, FOLR2, KRT82, MRPS36P5, RP11-180P8.5, NOSTRIN, DCN,
GXYLT1P1, RP11-114M5.1, SNX29P1, RP11-39H3.1, THSD7A, RAI2, OR1J4, RPL21P6, PTPRO, SPARCL1, CNTN2, FP325331.1, RP11-142L1.3, HOXD9, PPP1R2P6, ZNF965P, SERPING1, RP11-597A11.4, DIS3L2P1, KB-1683C8.1, ARHGEF25, CDO1, OR1D2, CYCSP20, RPL31P41,
RHOXF1, CD34, TRDN, OR10A6, TNNT3, RBP7, ADGRL4, SPRY1, PTPRH, TBX20, CLEC14A, SLN, CES1P1, PLVAP, FAM13C, TTC16, SPARC, MYF6, CCNY, ACVRL1, GH2, TRIM21, EBF2, MYL2, STX8,
CTC-471J1.10, CHRDL1, PCDH12, OR10S1, OLFML2B, DIRC3, IGKV1D-17, HCK, HPGDS, GAPDHP15, C1S, GIMAP8, CPXM2, CTD-2026G22.1, CCL14, CYGB, ANGPTL2, NOA1, ZSWIM5P2, C1R, PRAMEF34P, EGFL6, TRBV9, HIGD1B, CTSK,
SFRP4, RP11-347H15.5, MMP2, FAM90A28P, AC007326.9, SPON1, NID1, RP11-93O14.1, ARID3C, RAMP2, RP11-757O6.7, PECAM1, PYROXD2, KDR, GPR34, MYOT, PDGFRL, BACC1, MARK2P10, PTPRB, GALNT16, SLITRK1, MFAP4, TMEM119, ADAM33,
PLPP1, DBX2, ZNF423, PODN, KSR1, CD93, TNFSF12-TNFSF13, GYPC, AXDND1, JCAD, RP11-160C18.2, LAMA4, KRABD2, CHD5, KAT8, RP11-440I14.4, CD81, GPX4, MMP27, FGF16, SLAMF7, OR4C7P, COL6A1, CXCL12, STYXL2
